Gene class: Citric acid cycle related proteins
Species: Homo sapiens
Database: Human Protein Atlas

Genes (30):
ACO2, OGDH, PDHA2, IDH3G, OGDHL, ACLY, PC, DLAT, PDHA1, SDHA, ACO1, PCK2, DLD, PCK1, SDHD, FH, SDHB, IDH3A, IDH2, IDH1, SUCLA2, MDH1, SUCLG2, CS, DLST,
PDHB, IDH3B, SDHC, SUCLG1, MDH2
